Organism: Rattus norvegicus
Source: miEAA, GO Annotations mature

microRNAs (4):
rno-let-7g-5p rno-miR-182 rno-miR-322-5p rno-miR-339-5p

microRNA set: negative regulation of vascular associated smooth muscle cell proliferation (GO:1904706)
